EIF2S3B (Homo sapiens): relations recorded in curated interaction databases

EIF2S3B interacts with BMI1 (IntAct) [PMID 34316702]; CDC5L (IntAct) [PMID 20467437]; CFTR (IntAct) [PMID 31324722]; DLD (IntAct) [PMID 29128334]; DNM1L (IntAct) [PMID 29128334]; JUN (IntAct) [PMID 25609649]; RYBP (IntAct) [PMID 34316702]; TAGLN (IntAct) [PMID 32774160].